GO term: single-stranded DNA 3'-5' DNA exonuclease activity
Species: Schizosaccharomyces pombe
Database: Gene Ontology annotations
Description: Catalysis of the sequential cleavage of mononucleotides from a free 3' terminus of a single-stranded DNA molecule.
Identifier: GO:0008310
Synonyms: single-stranded DNA 3'-5' exodeoxyribonuclease activity
Parent terms: is a 3'-5'-DNA exonuclease activity; is a single-stranded DNA exodeoxyribonuclease activity
Aspect: molecular function
Evidence codes: IBA biological aspect of ancestor; ISO sequence orthology; NAS non-traceable author statement

Genes annotated directly (3):
- cdc20 (DNA polymerase epsilon catalytic subunit Cdc20): enables, IBA
- meu32 (protein meu32): enables, ISO (part of reciprocal meiotic recombination)
- pog1 (DNA polymerase): enables, IBA

Complexes and other annotated entities (1):
- MRN double-strand break repair complex: enables, NAS PMID:22705791
